# Adenoviridae Infections

Organism: Rattus norvegicus
Source: Rat Genome Database disease ontology annotations
Evidence codes: ISO sequence orthology

Virus diseases caused by the ADENOVIRIDAE.

Genes annotated directly (4):
- Abo (ABO, alpha 1-3-N-acetylgalactosaminyltransferase and alpha 1-3-galactosyltransferase): susceptibility, ISO PMID:4375858
- Btk (Bruton tyrosine kinase): susceptibility, ISO PMID:15140955
- Klrk1 (killer cell lectin like receptor K1): ISO PMID:21076062
- Nfkbia (NFKB inhibitor alpha): ameliorates, ISO PMID:10692445

Further genes annotated to more specific terms (1):
- Crp (C-reactive protein)

Identifier: DOID:9000873
Synonyms: Adenoviridae Infection; Adenovirus Infection; Adenovirus Infections
Parent terms: is a DNA Virus Infections
Child terms with annotated genes: pharyngoconjunctival fever (1)
